# BL2367 (KIAA0528)

Organism: Homo sapiens
Source: Harmonizome dataset NURSA Protein Complexes
Set type: protein complex
Association: protein-protein complex associations by identification of protein in complex recovered using IP-MS
Measurement: protein complex by immuno-precipitation followed by mass spectrometry

Genes (161):
MTREX, TUBB4B, RPL21, ELOC, HNRNPU, MYO18B, PPP1R10, PACS1, DEK, CHD4, HYOU1, RPS27A, PCBP2, LMNA, ACTB, DDX17, EIF4A3, DDX5, TRIM21, H2BC10, IGFBP3, NDRG1, HLTF, SNRNP200, FLNA,
CUL2, LILRA2, MKI67, GTF3C4, RPS4X, HSP90AB1, PRDX2, CCT7, EEF1D, KIF23, INPPL1, GTF3C1, QARS, RFC3, DDB1, SF3B1, GTF3C3, TUBB, WDR37, HSP90B1, ACTL6A, HDAC1, RPS7, RIF1, BRAP,
HNRNPA2B1, PTBP1, MATR3, NUMA1, XRCC6, SF3B3, EIF6, IFI16, COPZ1, DLD, ALYREF, COLGALT1, CD163, SMARCA4, C4B, GTF2I, RPLP0, INTS6, RARS1, ILF3, FIBP, PCBP1, DDX46, HAGHL, RPS3,
IQGAP1, MARS1, HSPA1L, DLST, TOP2A, OGDH, TSC22D4, ARID2, SMC3, NPM1, LARS1, CLTCL1, DHX9, RUVBL2, RPLP2, MVP, CHRAC1, EEF1A1, C2CD5, RAB1B, KIFC1, HSPA8, KARS1, HSPA6, EIF2S1,
EXOSC10, WRNIP1, SYNCRIP, DIDO1, CCT2, GTF3C2, SPTAN1, RPL8, TUBA3E, HSP90AA1, TCOF1, HSPA5, FAM43B, MYH9, SCAF4, PACS2, PCMT1, SEPTIN2, SEPTIN9, EFTUD2, EPRS1, GATAD2A, CDADC1, SEPTIN7, KPNB1,
GTF3C5, HSPA1B, OGDHL, U2AF1, SF3A1, RPL18P4, TOP2B, HSPA9, SMARCC1, NUCLEOLIN, S100A9, NOLC1, TUBA1B, HCFC1, VIM, TPR, RAVER1, KGD4, RPS8, HNRNPK, SNRPD2, IARS1, ACTC1, PARP1, RPL7,
ARHGEF2, TRIP13, SNRPE, SMC1A, HNRNPM, RPL4, SRP14, RAB7A, NRBP1, CDC5L, SFPQ
